Organism: Gallus gallus
Source: Gene Ontology annotations
Aspect: molecular function
Evidence codes: IBA biological aspect of ancestor; IEA electronic annotation

Genes annotated directly (1):
- ADAT2 (adenosine deaminase, tRNA specific 2): enables, IEA; IBA

GO term: tRNA-specific adenosine-34 deaminase activity
Catalysis of the reaction: adenosine34 in tRNA + H2O + H+ = inosine34 in tRNA + NH4+.
Identifier: GO:0052717
Synonyms: tRNA(Ala)-A34 deaminase activity
Parent terms: is a tRNA-specific adenosine deaminase activity
